Gene list: H3K9me3_G1E-ER4_mm9_3
Species: Mus musculus (genes given as human orthologs)
Database: Harmonizome dataset ENCODE Histone Modification Site Profiles
Set type: histone modification site profile
Association: gene-histone modification site profile associations by modification of histone near gene in cell line
Measurement: histone DNA-binding by ChIP-seq

Genes (2216):
PTPRD, GCAT, SMAD1, SLC12A2, MDGA1, RNF220, DRD5, TTC34, LGR5, SEPTIN10, ACTN1, PTPRF, ERICH4, SMAD6, EFNB2, CPEB1, WNT3A, HOXA5, TTL, ADCY1, VAT1L, KCND3, PDLIM1, PMAIP1, SPOCK2,
FAM220A, RPL10L, PLCB1, NTNG1, P3H2, IGF2BP2, KCNA3, CACNA1B, DNAH7, ACVR1C, SIDT1, PRKCA, SLCO6A1, ROBO1, GAP43, ZNF704, ATF7IP2, EPAS1, RASAL2, PLEKHG4, LYPD6, SLC27A6, PFN3, DGKB, PCDHB14,
RGS7BP, TM4SF4, LPAR1, STK32B, BARX1, ATP1B1, MAPT, MEGF8, TBC1D1, PCBD1, ZSCAN18, NRTN, FOXA3, NELL2, BIK, GSX1, MAML3, GALNT12, JAM3, FER1L4, MIAT, MAFA, NEDD4L, FZD4, TBX18,
IGDCC4, GATA3, FAM135B, CA7, NEO1, MYCL, CNTN4, KCNC3, CKM, NECAP2, LRFN5, DKK2, PROX1, L3MBTL3, TPBGL, MIR9-3, CELF4, MFHAS1, PGK1, NEUROD2, ZNF629, UBE2QL1, PTPRS, IRAK3, RHOQ,
SPATA6, TDRD5, GRAMD4, EML2, HSPA1L, ADRA2A, GRIN2A, DLGAP3, TDRKH, PIK3C2G, ANTXR2, MKX, FGF16, CDV3, SLC4A11, PCDHGB2, TMEM163, PDE5A, HES7, PCDH1, GSG1L, GPR62, PCDHGC5, NPR1, PDGFRA,
SAMD7, CGAS, FAT1, KRTAP15-1, CRNN, ANKRD9, HSPA1A, CAVIN1, LRRC7, ISL2, TNRC18, KL, DNAJA4, ABRACL, FAM174B, OVOL2, TRIM62, MYRIP, CSHL1, NUDT17, PRLHR, TUG1, CGN, GPC5, SPOCK3,
TWIST1, SIM2, ZXDA, SYT10, GLI2, KIAA0513, MYF6, ANO5, SLITRK1, NFIB, KBTBD12, ABCC12, NPHP3, SFRP2, DCAF12L1, SP7, HS3ST3B1, CHST12, KDR, NOTUM, KCND2, H2BC27P, CD63, KCNN2, GPR153,
MAPK8IP1, ZIC1, CCBE1, NDUFA13, LRATD2, KIF26B, ANKRD55, HOXD10, IZUMO2, WTIP, TMPRSS12, JAKMIP3, PCDHB6, SSTR2, CMIP, ONECUT1, RAB23, MEGF11, PARD3B, GRIN2C, PTPN14, PLK5, WASF3, REEP1, SCAMP1,
TWIST2, PCLO, SMARCA5, WFS1, MCTP2, ARSJ, HTR7, SPMIP3, SNAP91, SAMD5, ETS1, KCNQ4, NUDT16, ADCY5, BCAT1, ADCY3, PCDHA4, FGFR1, SPMIP5, CCSER1, HIC1, NR2E1, SBF2, MDFIC, SASH1,
EPHX4, ARHGAP22, TBC1D16, MACC1, NOX4, KHDRBS2, NPR3, ASPNAT, LMX1A, MAGI2, SGPP2, FZD6, VGLL3, PDE3B, ALX1, UGGT2, GIPC2, CDH11, CACNG2, KIF2B, INHBB, ENAH, NSD1, PCDHB4, OTUD1,
CNTNAP5, PCDHGA10, PPP1R3B, ATOH8, RUNX2, LRRC10B, CLDN7, HOXB9, CD244, PCDHAC2, STAC2, PGLYRP3, SMAD9, CDH8, C2orf72, SCN11A, TNNC2, ATP8B1, DDX43, SPATA13, GLP2R, SLC8A1, FABP3, S100A11, ZFP37,
NR3C2, HAND2, LRRK2, MARVELD3, GALNT13, SPAG17, GAB1, OPRD1, GRHL2, CEBPA, CNMD, SLC29A4, PGPEP1L, LURAP1L, PCDH11X, KIF13A, CCDC106, OR5V1, IDE, VSTM2L, BMAL1, NEURL1B, FSTL4, ANKEF1, MIR196B,
CCDC177, TTLL13, ADAMTS3, HSF4, CABP7, LUZP1, SIRPA, LYSMD2, ZBTB22, TYRP1, BHLHE23, PEG10, IGF2-AS, TMEM132B, C20orf96, PDE4A, CHD7, CPNE2, PDZRN4, LPGAT1, SLIT2, RAB34, WDR5B, NAT14, LYPD4,
KCNG2, PRKCH, COCH, FZD2, TLL1, EFHD1, PPP1R16B, CHST15, TBX15, MDGA2, VEGFC, PNMA2, IGFBP3, GREM1, PCDHGB5, SH2D5, SHB, ITGB5, PCARE, CIBAR1, TRIM60, TNFSF10, GALNT4, PDE8A, PARD6G,
EPHB2, SELENOV, RELN, PABPC1, BHLHE22, P2RX2, CCDC122, CCDC30, MIR34C, SLC12A5, TRAM1L1, SCN3B, HCN1, SUSD3, RHBDF1, FNBP1L, PLXDC2, OR56B1, AADACL4, FGF4, ETNK2, TNFRSF1A, KLF14, SH3RF1, GFRA4,
ZNF518A, PCDHA7, SERPINB8, OLIG1, DOCK7, SGIP1, ENPP5, LRIG3, SRC, CD300C, BEST1, LPP, ADGRA2, NAGS, RALYL, SKOR2, ZSWIM6, HOXA11, NPAS2, GREM2, PCDHGB4, PRAMEF12, ARK2C, ZNF280D, RXRG,
SPSB4, ZKSCAN7, MYADM, CADPS2, ADCYAP1, CACNG4, ENPP1, SIX3, COL26A1, ANKRD33B, TMEM102, TDRP, NUP62CL, PRDM6, MAB21L1, TKTL2, GALNT16, INA, KCNK6, PAX6, GPR149, NDUFA6, SCN1B, PANK1, SNURF,
PLA2G4A, KRTAP13-2, KRT84, NYAP2, ELOVL7, NSUN7, ITGA3, SEMA6A, INPP4A, SLC38A4, PPM1L, NPTXR, PHLDA2, SLC35E4, B4GALT5, SGK3, SLC25A19, MYLIP, NMNAT2, FBLL1, DACH1, KCNQ2, CLSTN2, CDK14, SNTG2,
RESF1, MYO1B, ELAVL3, LRRFIP1, RBP7, PCDHB7, ST6GAL2, MIR1251, ZNF827, GML, KIF3A, CHAT, PABPC4L, PLCD3, SPHKAP, NRARP, ADGRB2, NDN, RYR2, GLT1D1, LARGE1, TMEM200B, ZDHHC2, GAS6, GDPD3,
RNF150, KCNH3, F2RL1, GALNT5, PATJ, PCDH9, IGSF9B, SHE, EGR2, RHBDL3, ZDHHC23, TSSK6, ADAMTS20, TRANK1, PRIMA1, ADCY2, FRAS1, TACO1, DCAF12L2, PCDHB13, OLFM2, FBXO46, GCGR, GJB2, SGCE,
NNAT, PLXNB1, FAM228B, C1orf87, SST, HOXC13, RPRM, MCTS2, RPP25, FRMD3, CUEDC1, TRIM67, FREM1, NAPRT, MSI1, LFNG, ANKRD34B, PCDHGA9, CKAP4, C8orf34, SKOR1, CEP112, FEV, UNC5C, PARD3,
BOK, WNT1, PCDHA3, TP73, ICA1, EMX2, ACOT11, PTGS2, WRAP73, L3HYPDH, CRTAC1, HRK, FZD8, IGF2R, B4GALNT4, DPYSL3, TDRD1, BASP1, NALCN, HSPB1, SPRED3, DMRTA1, FMNL1, WNT7A, AP1S3,
LONRF3, ANKRD44, HTRA4, NEUROG2, CHSY3, CCDC90B, NKX2-4, CYP39A1, PCDH20, MANEAL, ARNT2, SEMA7A, TOX3, CNR1, PCDHGC3, HMX2, TENM3, FBP1, SGPL1, DOC2B, CCDC57, FBXL7, KCNMA1, PLAGL1, FAM171A2,
ZIC3, TAF7L, SHC3, BICDL1, GRAMD1B, FGD1, TESMIN, KBTBD6, KIF21A, SNAP25, GALNTL6, DOCK9, DCLK2, SOX30, ZAR1, PCDHB15, HYKK, RASSF5, CDK5R2, RBM24, CRHR1, NSG1, DUSP2, NUCB1, SNAI1,
SATB2, FOXQ1, MAB21L2, LRRC4, TFAP2E, GPC2, AUTS2, PELI2, KCNK9, ADORA1, BCL3, APPL2, CAPN2, PAQR4, KRT5, FAAH, CIMAP1B, PTPN3, BHLHE40, WT1, PPP3CC, LRRN1, L3MBTL4, CHST7, TRIM71,
CXCL12, PODXL2, GLI3, LRP11, UNC5A, RIPK4, ENTPD8, PRICKLE1, ASXL3, STK39, PAK5, NFKBID, RND3, TSPAN8, DNAH8, ESRP2, KLKB1, ISM1, MTAP, UPK3B, SLC8B1, SOX12, AP2A2, DNMT3A, RGS2,
SCARF2, SLC45A3, AHR, LOC285423, ELAVL4, PRR22, NTN1, VLDLR, GDF7, OLIG2, SSTR4, ADRA1A, TNFSF8, SLC16A14, ZNF773, NR2F2, NECTIN3, PIK3IP1, ZCCHC14, CDH1, RNF141, AK4, BAMBI, FAM110C, EID1,
FOXG1, FAM89A, FBXL2, RADIL, CHST2, KCNC4, BMP2, SP9, FSCN1, APLP1, PROSER2, BEND6, ST8SIA2, HTR1B, HOXA3, TBX21, NCAM2, CNIH3, OR4D6, PDGFC, SLC16A7, SLC35D3, PARP8, OVOL1, SH2B2,
PCNX2, SHC2, GIPR, SGCB, VSX2, COLGALT2, MARCKS, NAPB, PVR, GJD3, ACTL6B, LOXL1, MEGF9, FOXA1, FGF14, AMOTL2, PTPRG, PFN4, KPNA1, CDKN2B, CRPPA, CELSR1, ACTG1, CELSR3, ABTB3,
GNAL, DPYD, GKAP1, PHLDB2, CPNE8, PNMA8B, MAP7D2, CLEC2D, RIMKLA, IMPACT, TCEA3, ASCL1, SOX14, LINGO2, ESRP1, ELMO1, RBPJL, SATB1, ABCG2, ADAM23, SOX2, PPFIBP2, SLC1A6, SLC26A4, CLIC5,
SORCS1, KRT85, PLXND1, TRIM52, CPNE4, HTR6, HOXB2, GRM8, SLC35G2, ANK3, CASKIN1, MMP24, SSX2IP, NFKB1, PMP22, LIPG, TRIM61, UBE2U, SERPINA3, IGFBP4, ANKRD34A, PPP1R36, PSMB8, RGMB, RTBDN,
PHLDA3, PREX1, SRMS, CSRP2, NXPH1, SPINT1, KCTD8, DCLK1, CXCL16, MIR9-1, SLC60A2, TRPC4, ZNF180, CRY1, TMEM178A, MUC19, TTC32, ZBTB8B, UBXN10, PGBD5, NWD2, SAA4, SCGB2B2, EGLN1, SYN2,
NKX1-2, WNT5B, ZXDB, FXYD3, HOXA11-AS, ARL4C, LACC1, PDGFB, ZNF580, NBEA, RPS6KA1, PRAMEF17, PCDHA1, SOBP, DRGX, WWTR1, CAMK2D, ITM2C, MYF5, GTPBP10, SH3BP5, CD14, KRTAP27-1, GALNT9, SLC9A2,
PTGFRN, C16orf95, SENP6, CHAC1, GYG1, RASEF, FEZF1, SMTNL2, TMEM121B, AKAP13, ELF2, LHX6, DLGAP1, CHRNG, TMTC1, BTBD16, PRR18, FAM171A1, CBR3, NLRP6, ENTREP2, SYT1, DAAM2, GRIN1, LORICRIN,
ATP10A, TACR3, KLF2, TUSC1, FRRS1L, FOXE1, GPR27, MYH4, C12orf42, ADCY9, CCL8, SNX7, GRM5, UGT8, ADRA2B, PHYHIPL, EPHA3, CYP26C1, FAM43B, ZNF471, RAC3, CNN3, RCVRN, JUP, SOX5,
ZNF831, C2CD4D, MPZL2, LRP3, RAPH1, COLEC12, BMP3, SAMD4A, ARHGEF17, RASD2, SHROOM1, PIK3R6, CALB2, TNXB, TSC22D1, LRP4, DNAH5, PCGF2, TMEM158, COBLL1, RAB11FIP3, POU3F3, PCDHA5, DBX2, MRAS,
MAGI3, PLPP3, BRINP2, ABCC8, CPNE5, FBXO27, CADPS, KLF7, KRT7, RNF157, PRKAA2, C2CD4C, CYP26A1, SERPINE2, HMX1, CES5A, MME, PPP1R3G, CHRD, YAP1, INSIG1, NEXN, PDE4DIP, CLDN3, LAMB1,
KRTAP7-1, AGAP2, SLC7A10, STEAP2, NUAK2, SVEP1, PCDHGB6, C1QL4, F2R, SPEM2, KRT83, LHX8, CXCR4, SPO11, H2AC20, CDC42EP1, KCNJ3, TRIL, SLC18A3, SCYL1, CCR10, GOLIM4, ATF4, HES5, DMP1,
OTUD7A, WDR86, TNFRSF1B, GALR2, TANC2, BCOR, PRKAR2A, PRRT4, ZCCHC3, TEKTL1, LMO3, B3GAT2, MIR219A2, DUSP6, ZIC5, CYP21A2, KLRG2, GSC2, MIXL1, ACOT1, BEND4, RAI14, MAST4, SNED1, ITGA6,
SLCO3A1, SFRP5, TRIM17, SYDE2, FAM135A, CACNA1H, SLC30A3, UNCX, KRTAP26-1, DDAH1, POU3F1, PCDHA8, FGF2, FZD3, MLXIPL, NPBWR1, ABCD2, LBH, KCNT2, PNMA1, SPMIP4, EMX1, POU4F3, ADAMTS2, CCER1,
RPS4Y2, LECT2, GALR3, ANK1, ASTL, WNK2, CCDC141, VWA5B2, EMP1, SMOC1, APOB, IHH, ALKBH7, ZNF354A, AIG1, KCNQ3, SNORD37, MYO5A, TAPBP, CAPNS2, POU4F2, CXXC5, PROCA1, ENPP3, ATE1,
ROR1, KCNK4, TGFB2, ETV1, IKZF3, HRH3, RGS7, CNTLN, PCDHGA5, VSNL1, PLPPR4, CACNG1, OLFM3, OASL, FAM181B, RTN4R, PYGO1, PCDHGC4, HMGA2, RGCC, BAIAP2, CLMN, PCDHA9, PTGFR, EYA4,
SLC6A15, DSP, WNT2B, ZNF354C, FAM78A, ZNF711, ALDH1A2, PRSS12, PTCHD4, SMOX, HMGCS2, TFAP2D, PPP2R2C, SUSD5, MATCAP1, PLEKHG3, ZCCHC24, EGR3, IRF5, LRRK1, EBF4, APP, MMP17, GRIK4, HS3ST5,
MED12L, TRIM9, TASOR, BCL2, AXIN2, TMEM150C, AMPH, C11orf96, MAP3K5, ADAMTS17, FAT4, FGF9, GNAQ, GLIS1, UNC5D, EPOP, GLRA3, PDE9A, HENMT1, GALNT6, HOXA13, AFDN, PTGER1, LRRIQ1, SPRR3,
SYPL2, COL25A1, BCCIP, NELL1, DDX4, FOXL3-OT1, PTGES2, GRIK1, SPOPL, PPP1R14C, ATF7IP, CHRM2, ABCA8, MGMT, FOXC1, CDX1, TMEM98, AKAP11, DNER, TAFA2, NEGR1, C6orf118, ADCY8, ERICH3, FAM216B,
EFNA5, ADGRL4, TBX1, LOC100130301, CLMB, UROS, PLCG2, RIMS2, SERPINA6, ATOH1, SPTBN2, ANKRD34C, DNAJB3P, SLC35F1, NEXMIF, SNN, ZMYND15, CDC42EP3, DMRTC2, PTPRN2, CAMK2B, ADAM12, ABCA5, RTN4RL1, HPCAL1,
LRATD1, FLNC, PTPN20, LYPD6B, GPR4, PBX1, CACNA1G, POM121L2, BNC1, RETREG1, PAX1, ACBD4, SYCE3, PLA2G2C, MAPK8IP2, LSAMP, LIPC, CTIF, SOHLH2, TFF3, AP5Z1, RIPPLY2, C3orf80, OR1D2, OCLN,
SIRT5, PCDHA6, ETV2, NRP2, ROBO2, HCN2, PREX2, RTP2, USP43, SLC25A27, PITPNM3, SOWAHB, NRG3, SMARCA2, KCNH8, TCHHL1, SGO2, PPM1N, KDM8, SH3GL2, CNKSR2, TCF7L2, BMP8B, CDH7, STC2,
ALX3, POGK, CNKSR3, CMTM4, SLITRK4, C12orf56, TSPAN5, NXNL2, INSM1, PGR, ZFYVE28, FLT1, C1QTNF4, EPHA7, PRICKLE2, DRC1, SLC24A2, NKX2-1, GFRA1, VAX1, SHISA8, RGL3, MEIS2, TFF2, ESPN,
GPAT3, PCDHB18P, NDST3, CRACR2A, CRCT1, FERD3L, PTPRK, PCDHA2, KLC3, FST, GGH, CMTM1, RASGRP2, PARP16, FAM169BP, ADRA2C, CASK, MIR26B, MTCL2, FOXO1, FOXI3, NXPH4, PAIP2B, RAB38, PDGFA,
SMOC2, GABRA2, MYO10, PADI3, PPM1E, SYNE2, PCDHGA4, NKAIN2, SLC4A7, UHRF2, NFATC4, CD96, ANKRD13B, CDR2L, SLC41A2, SEMA4C, LIN28A, MIR326, GPC6, GPR25, SYT6, FOXP2, B4GALNT2, EOMES, RAB6B,
CDC50B, SETDB1, RAB15, PGCKA1, MARVELD2, NETO1, TFAP2A, RAP1GAP2, TLK2, TEX44, VIPR1, TNNI3, PAX2, NTF4, BRSK2, SKA1, GNG4, GPR176, HS3ST3A1, SP5, ENC1, KRTAP6-2, PPARG, GRIP1, TMEM121,
SPATS2, PRKAG2, IFNG, ACOT6, RIPPLY3, ADAMTS5, MTUS2, KCNA6, ZNF202, MEX3B, NALF1, SNX18, DUOX2, TNFRSF25, MIF, MDFI, SNCAIP, LMO7, BRINP1, ZNF483, PCDHGA8, PLPPR5, SHANK3, EPB41L3, HSPA1B,
HTRA1, ZSWIM5, BMPR1A, GIPC3, GATA6, MAGEL2, NPNT, WNT7B, TSPAN13, BMPER, RASSF3, CHL1, ACOT4, CIMIP5, ADGRL3, LDOC1, CTNNA2, UNC79, FBLIM1, PIGZ, CCDC17, LMNB2, RIMKLB, GANAB, WDFY4,
TRABD2B, HAPLN2, GBX1, C3orf70, DSEL, NKAIN1, RAB37, CFAP107, FZD1, ADAMTS1, PZP, FGFBP3, HECW2, TUBB6, TUFT1, DOP1B, DDN, ITGA5, KCNB1, DLK2, PEX5L, FAM20C, FHIT, MIR382, FNDC3B,
FOXD2, HDAC7, NPAS1, HDGFL3, PTPRR, CDR1, NPFFR2, SLC10A4, HOXC12, ARHGAP24, SLC17A6, PCDHB10, NES, EPHA2, MEPE, FEZF2, EVA1A, MAP1B, NFATC1, KCNK13, ZNF362, ACVRL1, FGFR3, ADGRD1, PCDHB8,
ASCL2, ADGRA3, CYP1B1, BCAS1, OBSCN, GRB14, CLIC6, HOXD8, HOXD1, FAM184A, GUCY1A1, TMEM200A, TPBG, PPP4R4, HLA-DOA, CCN1, SLC22A3, KCNC2, GABBR2, CYP3A5, GDF15, LCE1C, SULT2A1, GABRG3, CRISPLD1,
NUAK1, PLEKHA1, MPPED2, NR4A1, TTN, TIGD4, FAM20A, HPN, GRIN3A, TPO, TNIK, ADAM28, MFAP3L, AJUBA, LYZL4, NAA38, DPYSL5, TMEFF2, ST6GALNAC2, TLE3, VAV3, CHRM4, RDH5, ASTN2, CACNA1A,
KRTAP24-1, ERRFI1, TFF1, GPAT2, GRID2, ICA1L, CDC14B, SPATA7, UBE2E2, MIR203A, BLVRB, LTK, IRF1, FLT3, POU3F2, LIN7A, HS6ST3, HLA-A, RORA, OR12D2, EPHB3, NPAS3, NOS1, PRR23A, CCDC40,
EPCAM, MYCN, RIMS4, TMEM117, CYP4V2, CYP2R1, DSCAML1, GAD2, JKAMP, GABRB3, FOXF2, EIF4E3, PAQR9, GUCY2EP, MESP1, FOXE3, STAG3, SLC39A11, ADAMTSL3, PCDHB1, PLCL1, BMP6, MACIR, NPPC, TNFRSF11A,
ADGRB3, BRDT, KLF4, TENT5A, ZNF22, MAFB, LMX1B, TBC1D2, MEOX2, HOATZ, TMEM181, SYNDIG1, TRIB2, LRRN4, HTR5BP, ALKAL1, PIK3C2B, PRELID3A, CRLF2, SOCS3, STK32A, CCDC166, KIAA1549L, GRM3, ID4,
GRID1, GPR137C, UTF1, MEP1A, AMER2, H1-10, NCAM1, CTBP2, BNC2, CYGB, NCF2, ST8SIA1, OPLAH, CLDN4, CGNL1, GPR150, KLHL22, HRH2, FOXD3, CHST5, MAN1C1, HOXD13, GRIN2D, MIR1199, NBL1,
MARCHF11, HOXD9, KCNQ5, AGO4, ANKS6, IRS1, YBX2, DBNDD2, DNAAF6, LAMB2, EHD3, N4BP3, B4GALT2, RAB32, TLE1, MARK1, TRNP1, APOBEC4, TGFBR3, MGAT5B, HMX3, H2BC21, PSMD14, TCFL5, CLCF1,
CIART, PRPH, ONECUT2, NEURL1, AGBL4, PCDH15, HOOK1, NRSN2, SESTD1, CACNA2D3, HIVEP2, HSPA12A, MSRB3, UIMC1, KCNA7, SCAMP5, CFAP299, TYMP, SLC16A11, EDIL3, DLGAP2, TTC14, GRIK2, JCAD, TMEM47,
KCNC1, DSE, GPR12, PCDH10, CLDN23, MAP2, SEC24D, CES1, TEAD4, HPGD, PCDHGB1, JSRP1, TRPS1, PPP2R3A, RAB39A, VASH2, TRIM47, GAD1, IGDCC3, DOCK3, ZNF616, AARD, GCNT4, CASZ1, KHDC3L,
BARX2, PCNX1, FOXL2, TOX, GRM7, SERTAD4, NUDT10, PCSK2, JAKMIP2, P3H3, KLHL1, MAL2, CREB5, TRHDE, EMX2OS, UCHL1, IQGAP1, PRR9, SOX3, MAP9, PNLIP, SLC37A1, C1QL1, LDHAL6B, IRAG2,
PLCL2, TPM1, COL4A3, DMC1, SSR1, KSR2, PPP2R2B, BTBD3, AADACL3, SCN9A, RAPGEF5, DLL1, GJB4, MARVELD1, SLC22A15, EPB41L4A, CDH2, LHX1, PCDH19, ACMSD, HDGFL1, GPR158, ACOT2, SEMA5A, PCDHA10,
MOB3B, MTNR1A, EMB, BMP4, GSTO1, LY6G6C, MPDZ, MINAR1, DOK6, CFAP58, DLX3, HCN4, CNTNAP1, EEIG2, TULP2, SLC51A, TTC39B, MAPK4, PITX1, RHOB, SMAD3, HOXA4, KCTD12, B4GALT6, TOM1L1,
CADM1, KLF15, MEIOC, LRCH1, DBX1, SOX13, HOXD3, COL4A4, GFOD1, TTC9B, CUX1, ATOSA, RNF217, GPR135, SHISA3, ATF3, ADGRV1, FJX1, LOC102723903, GATA5, PCDHAC1, EFCC1, NR2F1, FGF18, MIIP,
KBTBD7, TCF7L1, SELENON, ERBB4, TNFRSF8, HSD3B1, PLBD1, RUNX1T1, CDX2, ZNF35, DACT1, LRRC1, EPB41L2, MNX1, PCDHGA7, ADAMTS16, ONECUT3, RBMXL2, CHODL, AIRN, MACROD2, CRYBG1, LOX, SLCO1C1, SLC25A31,
PCDHB11, CMTM8, RRAS2, CD69, FBN2, NTRK3, PRKCZ, MAP7, NTN4, TRIM42, FNDC10, CBLN2, CEP170B, KRTAP19-5, LYPD1, PTPDC1, SLC5A5, REG3A, KCNMB4, EVA1C, SYNM, DCLK3, BEAN1, ARHGAP20, PRDM8,
SLCO4C1, N4BP2L1, PPFIA2, CLDN8, MACROH2A2, SYT9, C11orf16, ZNF462, SPTBN4, HSPA2, PCDHB19P, PPM1H, GJC1, NT5C2, RANBP17, RASL10A, NKX2-5, TRAF3, PCDHB5, KPLCE, DNAJB8, NKX3-2, RIN3, TBR1, USP35,
AVPR1A, HAP1, CKB, IFI44L, SYMPK, XYLT1, C8orf88, KCNJ5, PAH, SLC7A14, OSR2, HRG, MMP15, FBN1, SOX4, GRB10, KLHL3, CDKN1C, LEMD1, GCNT3, CCL11, CCNA1, RASSF10, HCST, CDKN2A,
HS3ST1, IL1RAP, PRSS50, RFX4, MIR137, ADAP2, ALCAM, NID2, OLFM4, BCL6, CADM2, CD48, C4orf36, PNPLA1, EMILIN2, LOC646862, ADORA2A, NLRP4, DENND5B, PINLYP, NUDT11, FMNL2, ASAP1, HS3ST4, CEBPD,
TMED9, ADRA1D, SH3RF3, OR10AD1, KCTD1, CABLES1, JAM2, ARAP2, GPRIN1, RTN4RL2, LRRTM1, OPN5, INSM2, SOWAHC, ELAVL2, CLEC12A, SEMA5B, ZBED3, CDH20, CDC42BPB, ZNF503, PLK2, VAMP3, UCN, SOX18,
ZDBF2, ADRB1, DUSP8, ZFPM2, ECEL1, GDPD5, EPHX1, DRC12, CACNA2D1, ARHGAP29, DCC, SLC5A7, H1-0, TLX2, C1QL2, C1orf53, PM20D2, SYT2, ACVR2B, GGN, S1PR3, WNT9A, PRRT3, EVA1B, UST,
RIMS1, SH3BGRL2, PPP2R5A, OSMR, ENPEP, DGKH, FAM187B, SLC7A6, CTSLP3, SLCO5A1, FGD4, TMEFF1, AGPAT3, LHX4, CSPG5, IER5L, HOXA9, ANKRD63, TMEM270, SYK, F3, GP1BB, CCND1, PARP12, HEATR5A,
MAN1A1, RALGPS2, ABTB2, NRIP3, BCL6B, MSX2, MREG, WFDC11, PFN2, MIR34B, UBTD2, GULP1, KIF6, KRTAP6-1, PCDHB3, EEF2, SLC4A4, FAM149A, DPP10, OBSL1, BEND7, ASIC1, ZNF385B, C2CD4B, FERMT2,
CMTM7, BGLAP, KLRB1, VSIG10, BCL2L14, NECAB2, LTBP1, RBM46, CYTIP, ARTN, WNT4, EVX2, LRRC75B, APOE, SACK1F, PTCHD1, CLDN17, SOX8, CHD5, INSYN2A, MAP3K9, ISL1, A4GALT, USH1G, CRTAP,
MIER2, LTB, FOSL2, ARHGAP26, BMP8A, PCDHB12, IQSEC3, OSBPL6, ITGBL1, GPC1, HSD3B2, PEG3, FIGN, MCUB, EBF2, IGFBP7, PXDC1, SLC16A3, PCDHGA12, SERTM1, NPTX1, FOXO6, COL11A1, SLC30A4, LRG1,
BOLA1, NKX2-3, LATS2, GALR1, TBC1D30, CTNND2, PLD5, CA8, QNG1, SPP1, DAZL, L1TD1, FBXL16, TXNDC16, ARHGAP33, FMN1, PTPRJ, NRCAM, SIX1, DNAJC6, FAM110D, FLT4, AKAIN1, WNT3, TDRD9,
PCSK6, MECOM, KRTAP21-1, ADAMTS9, TBC1D9, UBE2D4, KRT75, ILKAP, WNT10B, JAZF1, PTCHD3, DUOXA2, OR4D5, EFNA1, ZNRF4, CARD10, RNPEP, MAP4K4, SMAGP, HLA-DQB1, HSF5, PLEK2, LMCD1, FBXO22, TNC,
ZFP42, FAM174C, FOXD1, FGF8, GALNT14, CLEC14A, ZRSR2P1, UBE2D1, KLHL14, TCP11, KIF3C, VGF, DNAJC22, PNPLA3, SNTA1, CD302, ADARB1, PDHA2, KRT6A, CLSTN1, MB21D2, SOX17, GNAI1, ANKRD50, CSRNP3,
ARHGEF26, MAP4K3, CELSR2, SEL1L3, ARHGEF7, OR6K2, FOXB2, EGR4, CDYL2, DMRT3, MMP23B, SOX1, SPATS2L, NCS1, PAM, DUSP4, PRKCG, WFIKKN2, ARSB, CACNB4, HOXA7, SCMH1, PSPN, PAX9, LSR,
ITPRIPL2, DMRT2, CD70, KCNJ2, KCNE4, GNAS, CUX2, MTCL1, BDNF, CITED1, GALNT3, NKX2-8, JUN, SPATA9, SEZ6, PROP1, BARHL2, TEAD1, LTBP2, RGMA, MORC2, DCBLD1, ZBTB10, XKR4, DLGAP4,
SLC35F4, ERMN, ZNF764, POC1B, TTLL9, HLA-G, HOXB7, DISP3, JAG2, KRTAP22-2, HS3ST2, DSCAM, BOLL, EPHA10, PIM3, HOXB5, SPOCK1, NALF2, PCDHGA11, TAS2R10, FAM3C, VANGL1, HOXC11, CHRNA7, DTX4,
NOTCH1, CAMK2N1, CPNE6, IGF2, PLXNB2, SIX2, EMILIN3, SMAD7, FOXB1, MGAT3, SLC15A1, PCDHGB3, FAM43A, COL8A2, LCK, SLC4A8, PCDHA12, ADD2, ENOX1, LRAT, THPO, STX3, COL19A1, BTNL2, ZNF250,
LIM2, TMEM229A, ZBTB46, SALL3, TEKT5, CCDC125, KCNS3, CD40, SOX7, TRPM4, MSX1, KCNJ11, PRDM12, WIPF1, RSPO1, DLL4, JPH1, PCDHB2, LAMP5, EFNA3, ALX4, MPIG6B, RBPMS2, ALKAL2, PLTP,
PRKD1, CCNO, ZMAT4, PTPN13, SSTR1, GXYLT2, SLC43A1, USP29, M1AP, UNC13B, PTGER3, EPHA5, DOCK8, DPEP3, LDAH, OR6F1
